# cellular amino acid biosynthetic process (GO:0008652)

Organism: Saccharomyces cerevisiae
Source: YeastEnrichr library GO Biological Process 2018
Set type: genes annotated to a Gene Ontology biological process

Genes (13):
- ARO4 (3-deoxy-7-phosphoheptulonate synthase ARO4)
- ILV3 (dihydroxy-acid dehydratase ILV3)
- ILV6 (acetolactate synthase regulatory subunit)
- ARO7 (chorismate mutase ARO7)
- MET5 (sulfite reductase (NADPH) subunit beta)
- ILV5 (ketol-acid reductoisomerase)
- ALD3 (aldehyde dehydrogenase (NAD(+)) ALD3)
- ARO2 (bifunctional chorismate synthase/riboflavin reductase)
- ALD2 (aldehyde dehydrogenase (NAD(+)) ALD2)
- BAT2 (branched-chain-amino-acid transaminase BAT2)
- ILV2 (acetolactate synthase catalytic subunit)
- ARO3 (3-deoxy-7-phosphoheptulonate synthase ARO3)
- BAT1 (branched-chain-amino-acid transaminase BAT1)
